Organism: Aspergillus nidulans FGSC A4
Source: Gene Ontology annotations
Aspect: biological process
Evidence codes: IEA electronic annotation

Genes annotated directly (1):
- klpA: involved in, IEA

GO term: minus-end directed microtubule sliding
The movement of one microtubule along another microtubule, where the motion is directed towards the minus ends of the microtubules.
Identifier: GO:0031534
Parent terms: is a microtubule sliding
